Organism: Homo sapiens
Source: miEAA, NPInter mature

microRNAs (210):
hsa-miR-100-3p, hsa-miR-105-3p, hsa-miR-1229-3p, hsa-miR-1233-3p, hsa-miR-124-3p, hsa-miR-1248, hsa-miR-1252-5p, hsa-miR-1263, hsa-miR-1269a, hsa-miR-128-3p, hsa-miR-1282, hsa-miR-1283, hsa-miR-129-1-3p, hsa-miR-129-2-3p, hsa-miR-1295a, hsa-miR-1301-3p, hsa-miR-1306-3p, hsa-miR-132-3p, hsa-miR-1323, hsa-miR-133a-3p, hsa-miR-133b, hsa-miR-136-3p, hsa-miR-141-3p, hsa-miR-143-3p, hsa-miR-145-3p,
hsa-miR-146a-3p, hsa-miR-146b-3p, hsa-miR-149-3p, hsa-miR-150-3p, hsa-miR-15a-3p, hsa-miR-15b-3p, hsa-miR-16-1-3p, hsa-miR-16-2-3p, hsa-miR-17-3p, hsa-miR-181a-2-3p, hsa-miR-181a-3p, hsa-miR-181b-5p, hsa-miR-181c-3p, hsa-miR-181d-5p, hsa-miR-186-3p, hsa-miR-187-3p, hsa-miR-18b-3p, hsa-miR-190a-5p, hsa-miR-190b-5p, hsa-miR-1912-3p, hsa-miR-195-3p, hsa-miR-197-3p, hsa-miR-198, hsa-miR-19a-3p, hsa-miR-19b-1-5p,
hsa-miR-19b-2-5p, hsa-miR-200a-3p, hsa-miR-203a-3p, hsa-miR-204-5p, hsa-miR-2053, hsa-miR-20b-3p, hsa-miR-211-5p, hsa-miR-2110, hsa-miR-2114-3p, hsa-miR-212-3p, hsa-miR-216a-3p, hsa-miR-218-1-3p, hsa-miR-224-3p, hsa-miR-25-3p, hsa-miR-26a-1-3p, hsa-miR-26a-2-3p, hsa-miR-26b-3p, hsa-miR-27a-3p, hsa-miR-27b-3p, hsa-miR-28-3p, hsa-miR-29b-2-5p, hsa-miR-300, hsa-miR-302a-3p, hsa-miR-302b-3p, hsa-miR-302c-3p,
hsa-miR-3116, hsa-miR-3121-3p, hsa-miR-3133, hsa-miR-3139, hsa-miR-3140-3p, hsa-miR-3149, hsa-miR-3160-3p, hsa-miR-3163, hsa-miR-3171, hsa-miR-3176, hsa-miR-3180-3p, hsa-miR-32-3p, hsa-miR-323b-3p, hsa-miR-328-3p, hsa-miR-329-3p, hsa-miR-331-3p, hsa-miR-338-3p, hsa-miR-339-3p, hsa-miR-33a-3p, hsa-miR-340-3p, hsa-miR-342-3p, hsa-miR-34b-3p, hsa-miR-362-3p, hsa-miR-363-3p, hsa-miR-367-3p,
hsa-miR-3681-3p, hsa-miR-369-3p, hsa-miR-373-3p, hsa-miR-374a-3p, hsa-miR-374b-3p, hsa-miR-375-3p, hsa-miR-376a-5p, hsa-miR-379-3p, hsa-miR-381-3p, hsa-miR-409-3p, hsa-miR-410-3p, hsa-miR-424-3p, hsa-miR-4252, hsa-miR-4261, hsa-miR-4262, hsa-miR-4272, hsa-miR-4282, hsa-miR-4300, hsa-miR-4307, hsa-miR-4326, hsa-miR-4328, hsa-miR-450b-3p, hsa-miR-466, hsa-miR-488-3p, hsa-miR-489-3p,
hsa-miR-490-3p, hsa-miR-493-3p, hsa-miR-496, hsa-miR-497-3p, hsa-miR-498-5p, hsa-miR-499a-3p, hsa-miR-500a-3p, hsa-miR-503-5p, hsa-miR-506-3p, hsa-miR-507, hsa-miR-513a-3p, hsa-miR-517-5p, hsa-miR-517b-3p, hsa-miR-517c-3p, hsa-miR-518a-3p, hsa-miR-5195-3p, hsa-miR-520a-3p, hsa-miR-520d-3p, hsa-miR-520g-3p, hsa-miR-520h, hsa-miR-521, hsa-miR-524-3p, hsa-miR-525-3p, hsa-miR-526b-3p, hsa-miR-527,
hsa-miR-542-3p, hsa-miR-543, hsa-miR-545-3p, hsa-miR-548a-3p, hsa-miR-548a-5p, hsa-miR-548b-3p, hsa-miR-548c-3p, hsa-miR-548d-3p, hsa-miR-548e-3p, hsa-miR-548f-3p, hsa-miR-548h-5p, hsa-miR-548i, hsa-miR-548j-5p, hsa-miR-548k, hsa-miR-548l, hsa-miR-548n, hsa-miR-548o-3p, hsa-miR-548t-5p, hsa-miR-548u, hsa-miR-548w, hsa-miR-548x-3p, hsa-miR-550a-5p, hsa-miR-557, hsa-miR-558, hsa-miR-559,
hsa-miR-568, hsa-miR-570-3p, hsa-miR-576-3p, hsa-miR-587, hsa-miR-590-3p, hsa-miR-592, hsa-miR-600, hsa-miR-603, hsa-miR-607, hsa-miR-610, hsa-miR-616-3p, hsa-miR-624-3p, hsa-miR-625-3p, hsa-miR-630, hsa-miR-633, hsa-miR-636, hsa-miR-641, hsa-miR-646, hsa-miR-653-5p, hsa-miR-655-3p, hsa-miR-656-3p, hsa-miR-659-3p, hsa-miR-664a-3p, hsa-miR-670-3p, hsa-miR-7-1-3p,
hsa-miR-7-2-3p, hsa-miR-708-3p, hsa-miR-744-3p, hsa-miR-767-3p, hsa-miR-875-3p, hsa-miR-891b, hsa-miR-9-3p, hsa-miR-920, hsa-miR-92a-1-5p, hsa-miR-92b-3p

microRNA set: AKIRIN1
